Organism: Mus musculus
Source: TFLink, small- and large-scale evidence

Targets (19):
- Acta2 (actin alpha 2, smooth muscle, aorta)
- Cd44 (CD44 antigen)
- Cdh1 (cadherin 1)
- Cdx2 (caudal type homeobox 2)
- Cops5 (COP9 signalosome subunit 5)
- Edn1 (endothelin 1)
- Fgf18 (fibroblast growth factor 18)
- Fn1 (fibronectin 1)
- Hmga1 (high mobility group AT-hook 1)
- Hnf1a (HNF1 homeobox A)
- Id2 (inhibitor of DNA binding 2)
- Id3 (inhibitor of DNA binding 3)
- Mitf (melanogenesis associated transcription factor)
- Myc (Myc proto-oncogene, bHLH transcription factor)
- Notum (notum palmitoleoyl-protein carboxylesterase)
- Plaur (plasminogen activator, urokinase receptor)
- Ptgs2 (prostaglandin-endoperoxide synthase 2)
- Smc3 (structural maintenance of chromosomes 3)
- Sstr2 (somatostatin receptor 2)

Transcription factor: Tcf4 (transcription factor 4)
